# NECA

Organism: Homo sapiens
Source: DSigDB
Evidence: ChEMBL activity

Targets (4):
- AVPR1B (arginine vasopressin receptor 1B): Potency 1943.8 nM
- MAPK1 (mitogen-activated protein kinase 1): Potency 8912.5 nM
- RXFP1 (relaxin family peptide receptor 1): Potency 308.1 nM; Potency 1258.9 nM
- RXFP2 (relaxin family peptide receptor 2): Potency 974.2 nM
